PAK2 (p21 (RAC1) activated kinase 2)
Homo sapiens, KEA3, STRING library

Content: functional partners from STRING

Associated proteins (1277):
RAB39A H4C9 EP300 CALML6 RAP2C DVL2 NRP1 NCS1 CRB2 SGK2 FHDC1 MCM5 FGD4 EPHA5 PRKACB EFCAB9 ABI1 KIF9 UBC H4C12 RAD54B ZNF185 MAP2K3 CCNE1 ZDHHC17
PSMC2 CTTN SRC ITSN1 RHOV KLHDC1 ITK RABEPK RAF1 MST1R UBR5 CAMKK2 RHOD MARCHF7 RND1 KREMEN1 CHN2 SPRED1 ZDHHC13 MAPK8 PPP2R5A LCE1B CDC37 MAP3K3 DOCK2
RAP1B ACTA1 MYO1E GUCA1C CPLANE2 CDKL2 PSKH2 ILF3 EFCAB13 TEC RAB5A STMN3 RAB25 LAMC3 SLC5A11 MYO18B GNB2 MYH11 MYH6 EFCAB11 ARL14 WASL G6PD ACVRL1 ARPC2
CTLA4 UBE2V2 STARD9 PDIK1L H4C16 PPAN PSMB10 GUCA1A ACVR1B RND2 ERAS DNAJC6 SH3GL2 IQCB1 SNAI1 NEK6 RADIL PAFAH1B1 TNNC2 AXL USP6NL CDC42BPG MDC1 JAK3 KLHDC2
RIT1 RALGPS1 RABL2B SGK1 INS KIF23 WAS MAPK3 GRAP2 GSK3B BAZ2B CHMP4A PSKH1 MYL3 KIF1A PSMD5 CYB5R1 PAK3 H4C2 SNX9 SPOP RHOT1 ARL10 BOP1 POTEJ
RASL10B PDK1 STON2 DFFA CLIP4 ATRX SEPTIN12 RAD51B CXCR4 STK3 PLCG2 PACS2 MYL7 CCNA1 NEK3 XRCC3 TEN1-CDK3 GUCA1B TNS2 SPAST TNK2 PTPDC1 MAP3K21 MOS PRKCE
ARPC1B SEPTIN7 CAMK1 HECA LAMB1 HSP90AA1 EIF3G PSME3 MRAS TGFBR2 SPATA13 PTK7 RIPK2 NR3C2 MYLK2 ARL11 ERP44 LRRK1 PDK4 EEF1A1 SEMA3A WTIP H4C11 VAV1 CD28
TTC9C STK32A PSMD6 OCM FMNL1 ARHGAP9 MYO1C RABL2A ROR1 PLK1 UBQLN1 TCF3 ARPC5L VBP1 LAMB3 MYL6 EIF4G1 EFCAB6 ARL5B MAP2K2 ROCK2 PSMA7 AMHR2 TNKS2 PSMA1
RASL12 KIF15 KIF26A PSMD1 EIF4A1 WDR46 CALM1 MYH4 YWHAH PRKCD MYO3B RASGRP1 PAXIP1 CDKN1A NUDC AURKA KIF2A TRIP6 IGDCC3 CNTN3 MYO9B HSPA5 UBFD1 MAP3K19 LIMS3
FHL2 AFDN RHOB CCNB2 CIB1 EEF2 GDI1 KSR1 RAB39B KRAS AKT3 KIFAP3 CHRNA1 PRKCZ ABI2 MKNK1 GNB1 MYL6B PRKAA2 MYH7B TSSK6 CD86 CSNK2A1 MALRD1 DUSP23
ARHGAP27 LPXN EPHA3 LAMA2 MYH14 RASGRP3 HINT2 FRK KSR2 PPM1E ARL4A HSPA6 JAK2 MAX CHN1 PCDH9 LIMS2 DUSP26 MAP3K4 ADGRB1 EIF3I MYO10 SPTBN5 FEM1C MYO1D
AKT2 SGK3 AGRN RPLP2 KIF20A NF2 STIP1 CENPE SH3RF3 MATK DLG2 ARL5C ERN2 SLC2A13 ABR MAP3K7 PACSIN3 MYL10 LSM12 CLTCL1 RHOT2 TYMS TNS3 SYNJ1 TIPE1
ATG3 AHCY PVALB UBE2R2 PSMB7 MYO6 TAF5 NACA CYBB MTOR INSR DAPK3 CCNE2 ARRB1 DST H4C5 EYS RAP1A KIF26B ZNF354B CIB3 ILKAP S100B LCP2 SEPTIN3
SH3PXD2A JAG1 SYN1 LYN HTT NPEPPS MPP3 DSTN ROCK1 IRAK1 RAB2B LRRC1 FRMD7 ZYX EPHA4 GPN2 GSN MYH8 STMN2 WDR31 PAK1 STYX NTRK3 EPHA7 PPP2R5C
CCT5 MYL12A TXK EPM2A ARHGEF9 PSMD14 RAB4B VAPB HCK PLK5 WASF3 MYH3 TNS1 KRT6B PSMD9 JAG2 CLTB PRKX RHOH PPP1CA DVL3 DNM2 EIF4A2 SYK HRAS
RASGRF2 STK38 NAP1L4 ZNF354A TYRO3 CFL1 CDKL4 FIGNL1 MAPKAPK2 SCGN ARHGEF38 ARHGAP1 POTEE DNM1L PSMB9 DMD GIT1 CDK6 NCKAP1 DLG1 PRICKLE2 CALM2 ITGB3 DYNLL1 MYL4
DCP2 PTPN13 PRKCI KIF11 KREMEN2 RPS6KB1 AKT1 DOCK1 XIAP KIF2C PARD6A GRB2 MAPK6 HINT1 SH3KBP1 PSMC5 KLHDC10 PLEKHG6 JAK1 ERN1 MYH7 PRKAA1 RPS6KB2 PSMD10 MYO5A
CAMTA2 ALAS2 MYO3A PMS2 DMRT1 MAP3K9 SAMD4B RAB2A MYO19 RACK1 UBLCP1 TNFSF13B TIAM2 RERG CDC25A MYO1H BOLA2 TSSK1B LTK MAPK7 KIF13B LAMA1 PPP3R2 PTGES3 DUSP29
SLAMF6 ROBO2 CAP1 ACTB CAMTA1 MYH10 ABI3 PLK4 ACTR3C RAD51C RNF216 STYXL1 CCT4 STK17B GNB5 DUSP8 DCTN2 CTBP2 IRAK4 ARHGAP15 RIPK1 ARL3 CDC25C EPN2 CDC5L
CDC42EP1 RHOC API5 MYO1G BFAR SPTBN2 PPM1B GUK1 IQGAP2 ILK STXBP4 RERGL SYNCRIP CLXN VAMP4 SPOPL CSK RASL11A PREX1 THRAP3 NCF1 RAD51D UTRN PSMD3 MYL12B
PKN1 MAST1 SEPTIN4 PSMF1 PLEKHH3 MMACHC RHOBTB3 DSCAML1 PNCK CDK1 SCEL MAPK11 PSMD13 RAPSN CALB2 RAB4A CHMP4C FBXO42 THOC3 LIMS1 FMN1 TRAP1 CLTC LCK NIM1K
MYH1 PSMB11 LAMA4 PCSK5 ARHGDIG CAPRIN1 MAP3K14 TSSK3 RASL10A PSMB5 BLK SNCA GSK3A EXOC5 ARHGEF25 CDK3 RAP2B LAMA5 DSCAM DAAM2 CDK18 DUSP5 ACTR3 TMEM250 ACTR3B
MYL5 EEF1B2 MOB1A IQGAP3 CNOT6 SEPTIN9 SQLE NAP1L3 TGFB1I1 CCM2 DNASE1L3 PLXNA4 COPE PTPN11 LRRC7 RASGRP4 KIF4A TNNI3K PRKACG FHL1 MAP3K8 KIF3B ROBO1 MYL11 PFDN1
CCNI2 PSMD7 ITSN2 PSMD8 FLNA NAP1L6P IQGAP1 AURKB CALML3 HPCAL1 PDK3 DDX27 EIF4B VAV2 LMNA SOD1 PSMA8 DAAM1 CDK2 PXN EPN3 DDX39B RETSAT GRID2IP MAPK14
WEE2 H4C13 MAP3K10 H4C6 H4C4 RAPGEF1 MYLK3 KCNIP4 CAMKK1 PAK1IP1 KIF1C SMAD2 CHMP4B CDK16 TSC1 MYL2 RAP1GDS1 ARL13B H4C14 EPHA2 GNB3 RASGRP2 FGR ZFYVE19 PSMC6
PLXNA3 TRIM23 IP6K2 VIM KARS1 CTNNA1 PSMA4 GOLPH3 ARF4 IFT122 BCR SFPQ ARL9 OCM2 ARF6 CDK5 H4C3 KIFC3 RAB11A PPM1A POTEF RNASEL DUSP6 RRAS PSMC3
CKB ANKK1 SNRNP27 LURAP1 YWHAQ DYNLL2 DAXX ARL4C PLXNA2 PUM2 NCK2 IP6K1 LIMS4 ARHGAP12 ROBO3 CAMK1G RAC2 DIRAS2 LPP RASGRF1 CABP7 MAP2K6 EPHA6 EIF3B EFNB2
FER BUB1B-PAK6 RAD54L HAS2 SLC4A4 DUSP19 ACAP2 MAPK4 VSNL1 PSMC4 SNX33 EIF4E RRAS2 RND3 MYL1 HAS3 DNMBP ARL5A PAK5 EGFLAM KIF4B MAPK13 MAP3K2 CCNI KIF7
PFDN2 F2RL2 CDC14A EPHB3 ACTA2 TRIO HPCAL4 ARHGEF7 BRK1 RASD2 SCRIB MYH15 CABP4 RNF31 CETN1 ARL16 RHEB PRKCQ STAT1 RPS6 KIF6 KIFC1 CIT ATF2 SSH1
ELMO2 MAMDC4 PBK BAIAP2 MMP3 STMN4 NGF AIF1L WSCD2 CRB1 FBLIM1 UBE2G1 DIS3L2 NCALD HSPA9 AGTR1 ARL1 SLIT1 MAPKAPK3 RHEBL1 FXR2 MET ARPC3 CCNJL VAV3
LAMC1 ARL6 RHBDL3 CALN1 IKBKB EFNB3 PSMA3 RAB11B REM2 DUSP15 BRSK2 INF2 CASP7 MYO7A FXR1 PNO1 PAK4 LAMC2 STAT3 PRMT5 CDC14B MLKL TOP3A RDX DUSP7
FHL5 PPP1CC YWHAZ ARHGEF6 SEPTIN2 CAMK4 IGF1R MAP3K12 EPHB4 MAP3K11 NTRK2 LRRK2 IKBKE BIRC6 SOS1 RCN2 CETN2 GEM PSMC1 RACGAP1 ACTC1 LIMCH1 GAPDH ISOC1 PIP4K2C
TESK1 BRAF KIF3C PPM1D KPNB1 SLIT2 NAA50 RHOBTB1 WEE1 CYFIP2 MAP2K5 DSTYK TNS4 PDIA3 CAMK2G KCNIP3 PSMA6 MYO1A BCKDK ARHGAP29 TNFRSF13C SORBS1 PSMD12 CYB5R2 PLXNA1
ARHGAP10 CCNO GAS2 CDK14 KIF1B PHKG1 ACVR1C ALK SPTBN1 ARAF ARL8A PIK3C2B JUN CHEK1 KIF2B ASPM DNAJC27 EPHB6 KCNIP2 CIB4 NME1-NME2 ATP6V1H BTK OR10H3 ATP6V0C
CALM3 FHL3 PKN3 ARF1 PREX2 ACTG2 PSMD11 KIF3A TPTE2 PSMA2 USP7 USP14 MYO1B KIF18A VEGFA DRC8 KIF12 MYH2 DUSP12 PFDN6 MAPK9 MYLK4 ARPC1A CCNA2 RAC3
GMIP DAG1 PSMD2 MSN MYL9 IRAK3 MYO15A CAMK2D ROR2 NEK2 YWHAG S100A13 SGPL1 HAS1 KIF25 ARHGAP19 ARL15 ABL2 IP6K3 DLG4 CDC25B EFCAB7 TNPO1 DUSP10 ARHGEF37
CTNND1 MYH9 RIPK3 MRPL47 CALML4 TP53 TSSK2 EEF1G KIF27 DUSP28 PKN2 NEK7 ARHGDIA PRKCH MAP2K7 CETN3 KIF24 MERTK RPA1 RPS2 MAPK1 EPHA8 TGFBR1 TES CCNG1
SMARCE1 MAPK12 KIF21B CHP2 DUSP22 PLAUR IL1A DUSP2 HDAC5 RAD51 NRAS CD74 NTRK1 DMPK CABP1 KIF5C PSMB6 CRK CABP5 WDR20 KIF20B RPS27A SELENOT EPHB1 PSMA5
ACTR2 RASL11B STK32B LIMK1 RHOF JUP DUSP18 COX7A2L ITGA1 FMN2 STK38L KIF18B ARF3 MUSK STK32C PRICKLE3 PIM2 EPHA10 RHOJ CCNP PKMYT1 PLAU RAB42 CYB5R4 TESC
AURKC RASD1 SOS2 KIF22 CCT8 MBP BMX NPHP1 PIM3 RRAD CCNG2 AJUBA CHP1 SEM1 DIRAS1 ARHGAP32 STK11 ITGB1 FMR1 LIMK2 PRICKLE4 RHO RASIP1 RASGEF1B RAP2A
NAP1L1 NOTCH1 TPTE GULP1 MYO7B RHOQ EPHA1 ACTL6A IPMK BMPR1A HNRNPL FEM1A CDKL1 PDPK1 CFL2 TESK2 PPP2R5E CDC42BPB DUSP21 PKDCC DECR1 PLAA DUSP16 RAB14 ACVR2B
PACS1 TYK2 FYN HSP90AB1 GAK CYFIP1 WDR43 RPSA CYB5R3 NISCH SFN CASP3 SORBS2 PLK3 BRSK1 KIF5A YES1 FES PSMB2 DUSP14 KLHDC9 CHEK2 ARHGEF4 GNG12 ATP6V1B1
CHRM1 PLK2 MYO1F NMT1 KDR EIF4H PPM1F REM1 ENTHD1 SSH3 SRSF1 MCM3 PSMB3 PPP1CB WASF1 CDC34 LIMD1 PPP1R12B CTNNB1 PPP2R5D BMPR1B CDK4 KIF14 TNNC1 YWHAB
STAT4 SORBS3 MYLK ARHGAP45 AIF1 NAP1L2 SMG1 CCNB1 STK24 LMCD1 PTEN NOTCH2NLA RALB RHOG PHLPP2 CCT2 LAMB2 MAPK15 PLXNB3 DFFB LAMA3 A1BG-AS1 PSMB4 ARL17A ACVR1
KIF16B PSME4 MAP2K1 MYC TBL3 PASK PSMB8 ETF1 KLHL20 CLIC4 ACTG1 NUTF2 SCARB2 NOTCH2 SST CRTAP PLEKHG4B PPP2R5B CDK17 UPF1 IRAK2 PPP3R1 KIF13A KIFC2 PPP1R12C
PTK2 RHOBTB2 KCNIP1 AIMP1 ABL1 NCF2 RALGPS2 NOC3L MYO16 USP32 BMPR2 PDK2 ARHGDIB RHOU GIT2 DUSP4 SLX4 CDC42 TBK1 EPN1 HPCA SPATA21 RPL17 CDK7 YWHAE
PFDN5 SMOC2 H4C8 NCF4 EPHB2 MAP3K1 KIF17 ARL4D UMPS MAPK10 WDTC1 CDC42BPA PSME1 ZFYVE16 CDK10 CCNB3 KIF5B PRL PRICKLE1 RIPK4 UBA52 FLNC MYH13 SEPTIN5 MYO5C
ALAS1 RHOA MYO18A MYO5B SOX2 EZR CDH5 CALML5 SSH2 PRKACA INPP5E ACVR2A H4C15 PPP1R12A MAP2K4 EPS8 DUSP3 DUSP9 TFRC FLNB UBA1 PCBP2 LMO7 CTBP1 RALA
PTK6 CHUK ALG2 PDP1 PIM1 CHMP1A TGM2 RAC1 CALB1 MAP3K20 ZAP70 SKP1 OCRL HNRNPAB RCVRN ERBIN PSME2 SRMS NAA10 RIT2 DLG3 MUCL3 CD80 EML1 NOTCH3
KALRN OR6S1 SEPTIN1 LMNB2 GNB4 CAMK1D ATP6V1B2 ARF5 CAMK2A STYXL2 NAP1L5 SMUG1 ARL17B UBB KIF21A DMC1 CABP2 DUSP1 POTEI NCK1 ARHGEF16 CDK15 USP47 RAB12 CCNF
DVL1 DIRAS3 KIF19 SYNJ2 SH3RF1 ACADSB OXSR1 ITPKB INSRR MYO9A EFNB1 WASF2 CDKN3 EFCAB3 ROS1 CIB2 DUSP13B WSCD1 PSMD4 ARFIP2 ARL8B PSMB1 H4C1 TSSK4 PLCG1
TIAM1 PPM1G
